glial cell development
Homo sapiens, Gene Ontology annotations

The process aimed at the progression of a glial cell over time, from initial commitment of the cell to a specific fate, to the fully functional differentiated cell.

Identifier: GO:0021782
Parent terms: is a cell development; part of glial cell differentiation
Child terms with annotated genes: astrocyte development (21); oligodendrocyte development (33); microglia development (3); Schwann cell development (27); establishment of glial blood-brain barrier (1); glial cell projection elongation (3)
Aspect: biological process
Evidence codes: IEA electronic annotation; ISS sequence or structural similarity

Genes annotated directly (3):
- SOX11 (SRY-box transcription factor 11): involved in, IEA
- PICK1 (protein interacting with PRKCA 1): involved in, ISS
- SOX4 (SRY-box transcription factor 4): involved in, IEA

Further genes annotated to more specific terms (83):
- ABCA2 (ATP binding cassette subfamily A member 2)
- ADGRG6 (adhesion G protein-coupled receptor G6)
- ADORA2A (adenosine A2a receptor)
- AGER (advanced glycosylation end-product specific receptor)
- ANO1 (anoctamin 1)
- APP (amyloid beta precursor protein)
- ARHGEF10 (Rho guanine nucleotide exchange factor 10)
- B4GALT5 (beta-1,4-galactosyltransferase 5)
- B4GALT6 (beta-1,4-galactosyltransferase 6)
- C1QA (complement C1q A chain)
- C5AR1 (complement C5a receptor 1)
- CADM4 (cell adhesion molecule 4)
- CD9 (CD9 molecule)
- CDK6 (cyclin dependent kinase 6)
- CFH (complement factor H)
- CLU (clusterin)
- CNTF (ciliary neurotrophic factor)
- CNTN1 (contactin 1)
- CNTNAP1 (contactin associated protein 1)
- CSPG5 (chondroitin sulfate proteoglycan 5)
- DAG1 (dystroglycan 1)
- DICER1 (dicer 1, ribonuclease III)
- DLL1 (delta like canonical Notch ligand 1)
- EIF2B1 (eukaryotic translation initiation factor 2B subunit alpha)
- EIF2B2 (eukaryotic translation initiation factor 2B subunit beta)
- EIF2B3 (eukaryotic translation initiation factor 2B subunit gamma)
- EIF2B4 (eukaryotic translation initiation factor 2B subunit delta)
- EIF2B5 (eukaryotic translation initiation factor 2B subunit epsilon)
- ERBB2 (erb-b2 receptor tyrosine kinase 2)
- ERBB3 (erb-b2 receptor tyrosine kinase 3)
- FA2H (fatty acid 2-hydroxylase)
- FPR2 (formyl peptide receptor 2)
- GPM6B (glycoprotein M6B)
- GRB2 (growth factor receptor bound protein 2)
- GRN (granulin precursor)
- GSTP1 (glutathione S-transferase pi 1)
- HES5 (hes family bHLH transcription factor 5)
- HRAS (HRas proto-oncogene, GTPase)
- IFNG (interferon gamma)
- IFNGR1 (interferon gamma receptor 1)
- LGI4 (leucine rich repeat LGI family member 4)
- LPAR1 (lysophosphatidic acid receptor 1)
- LRP1 (LDL receptor related protein 1)
- LYN (LYN proto-oncogene, Src family tyrosine kinase)
- MAG (myelin associated glycoprotein)
- MAP2K1 (mitogen-activated protein kinase kinase 1)
- MAPK1 (mitogen-activated protein kinase 1)
- MAPK3 (mitogen-activated protein kinase 3)
- MAPT (microtubule associated protein tau)
- MDK (midkine)
- MIOS (meiosis regulator for oocyte development)
- MIR26A1 (microRNA 26a-1)
- MXRA8 (matrix remodeling associated 8)
- MYOC (myocilin)
- MYRF (myelin regulatory factor)
- NCMAP (non-compact myelin associated protein)
- NDRG1 (N-myc downstream regulated 1)
- NF1 (neurofibromin 1)
- NRROS (negative regulator of reactive oxygen species)
- NSUN5 (NOP2/Sun RNA methyltransferase 5)
- OLIG1 (oligodendrocyte transcription factor 1)
- PALS1 (protein associated with LIN7 1, MAGUK p55 family member)
- PARD3 (par-3 family cell polarity regulator)
- PI4KA (phosphatidylinositol 4-kinase alpha)
- PLEC (plectin)
- PLP1 (proteolipid protein 1)
- PRX (periaxin)
- PSEN1 (presenilin 1)
- PTEN (phosphatase and tensin homolog)
- RAF1 (Raf-1 proto-oncogene, serine/threonine kinase)
- S100A9 (S100 calcium binding protein A9)
- SIRT2 (sirtuin 2)
- SKI (SKI proto-oncogene)
- SOD1 (superoxide dismutase 1)
- SOS1 (SOS Ras/Rac guanine nucleotide exchange factor 1)
- SOX10 (SRY-box transcription factor 10)
- TENM4 (teneurin transmembrane protein 4)
- TGFB1 (transforming growth factor beta 1)
- TLR2 (toll like receptor 2)
- TNF (tumor necrosis factor)
- TNFRSF1A (TNF receptor superfamily member 1A)
- TPPP (tubulin polymerization promoting protein)
- TREM2 (triggering receptor expressed on myeloid cells 2)
